Organism: Arabidopsis thaliana
Source: Gene Ontology annotations
Aspect: molecular function
Evidence codes: EXP inferred from experiment; IDA direct assay; IEA electronic annotation; ISS sequence or structural similarity; TAS traceable author statement

Genes annotated directly (19):
- ATMPK13: enables, IEA; ISS PMID:11544109
- ATMPK8: enables, IEA; ISS PMID:11544109
- MKK3: enables, IDA PMID:21419340
- MPK1: enables, IDA PMID:8130795; IEA
- MPK10: enables, IDA PMID:25064848; IEA; ISS PMID:11544109
- MPK11: enables, TAS PMID:27208280; IEA; ISS PMID:11544109
- MPK12: enables, IEA; ISS PMID:11544109
- MPK14: enables, IEA; ISS PMID:11544109
- MPK15: enables, IEA; ISS PMID:11544109
- MPK16: enables, IEA; ISS PMID:11544109
- MPK17: enables, IEA; ISS PMID:11544109
- MPK18: enables, IEA; ISS PMID:11544109
- MPK19: enables, IEA; ISS PMID:11544109
- MPK20: enables, IEA; ISS PMID:11544109
- MPK4: enables, IDA PMID:15990873; EXP PMID:27208280; IEA; ISS PMID:8282107
- MPK5: enables, IEA; ISS PMID:8282107
- MPK6: enables, IDA PMID:10713056; IEA
- MPK7: enables, IEA; ISS PMID:8282107
- MPK9: enables, IEA; ISS PMID:11544109

Genes annotated directly: enables, IEA (5):
MPK3, AT4G19110, AT5G45430, MAPKKK9, MPK2

GO term: MAP kinase activity
Catalysis of the reaction: protein + ATP = protein phosphate + ADP. This reaction is the phosphorylation of proteins. Mitogen-activated protein kinase; a family of protein kinases that perform a crucial step in relaying signals from the plasma membrane to the nucleus. They are activated by a wide range of proliferation- or differentiation-inducing signals; activation is strong with agonists such as polypeptide growth factors and tumor-promoting phorbol esters, but weak (in most cell backgrounds) by stress stimuli.
Identifier: GO:0004707
Synonyms: ERK1; mitogen activated kinase activity
Parent terms: is a protein serine/threonine kinase activity
